Set: TG(18:1(11Z)/22:6(4Z,7Z,10Z,13Z,16Z,19Z)/22:2(13Z,16Z))
Species: Homo sapiens
Database: Harmonizome dataset HMDB Metabolites of Enzymes
Link: http://www.hmdb.ca/metabolites/HMDB49671
Set type: metabolite
Association: protein-metabolite associations by manual literature curation
Measurement: association by literature curation

Genes (34):
PNPLA4 MOGAT3 LIPE LIPG LIPA SLC27A1 CPT2 MOGAT2 APOB APOA4 MGLL CPT1B APOE PNLIP APOA1 P4HB CPT1A LPL CEL PNLIPRP1 PNPLA3 MOGAT1 LIPF APOA5 PNLIPRP2
PLB1 LIPC DGAT2 CD36 DGAT1 APOC3 CETP MTTP CES1
